Organism: Mus musculus
Source: Mouse Genome Informatics, Mammalian Phenotype annotations of single-gene genotypes

Genes whose perturbation gives this phenotype (4):
- Dlx1 (distal-less homeobox 1): Dlx1<tm1Jlr>/Dlx1<tm1Jlr> PMID:9187081
- Gdf6 (growth differentiation factor 6): Gdf6<tm1Kng>/Gdf6<tm1Kng> PMID:12606286
- Dlx2 (distal-less homeobox 2): Dlx2<tm1Jlr>/Dlx2<tm1Jlr> PMID:9187081
- Chd7 (chromodomain helicase DNA binding protein 7): Chd7<Trooper>/Chd7<+> PMID:29615807

Further genes annotated to more specific terms (1):
- Fgfr1 (fibroblast growth factor receptor 1)

Phenotype: small stapes
reduced size of the stirrup-shaped ossicle that is the smallest and innermost of the three auditory ossicles
Identifier: MP:0030127
Synonyms: decreased stapes size; reduced stapes size
Parent terms: is a abnormal stapes morphology; is a small middle ear ossicles
Child terms with annotated genes: stapes hypoplasia (1)
